GO term: G protein-coupled purinergic nucleotide receptor activity
Species: Macaca mulatta
Database: Gene Ontology annotations
Description: Combining with a purine nucleotide and transmitting the signal across the membrane by activating an associated G-protein; promotes the exchange of GDP for GTP on the alpha subunit of a heterotrimeric G-protein complex.
Identifier: GO:0045028
Synonyms: G protein coupled purinergic nucleotide receptor activity; G-protein coupled purinergic nucleotide receptor activity; purinergic nucleotide receptor activity, G protein coupled; purinergic nucleotide receptor activity, G-protein coupled
Parent terms: is a purinergic nucleotide receptor activity; is a G protein-coupled receptor activity
Child terms with annotated genes: G protein-coupled ADP receptor activity (3); G protein-coupled ATP receptor activity (2)
Aspect: molecular function
Evidence codes: IBA biological aspect of ancestor; IEA electronic annotation

Genes annotated directly (3):
- GPR171 (G protein-coupled receptor 171): enables, IBA
- GPR34 (G protein-coupled receptor 34): enables, IBA
- PTAFR (platelet activating factor receptor): enables, IBA

Genes annotated directly: enables, IBA; IEA (4):
GPR87, P2RY12, P2RY13, P2RY14

Genes annotated directly: enables, IEA (5):
P2RY4 P2RY6 P2RY1 P2RY8 P2RY2

Further genes annotated to more specific terms (1):
PPAN
